alpha-L-arabinofuranosidase activity
Homo sapiens, Gene Ontology annotations

Catalysis of the hydrolysis of terminal non-reducing alpha-L-arabinofuranoside residues in alpha-L-arabinosides.

Identifier: GO:0046556
Synonyms: polysaccharide alpha-L-arabinofuranosidase activity
Parent terms: is a hydrolase activity, hydrolyzing O-glycosyl compounds
Aspect: molecular function
Evidence codes: IEA electronic annotation

Genes annotated directly (2):
- OTOG (otogelin): enables, IEA
- OTOGL (otogelin like): enables, IEA
